Organism: Danio rerio
Source: Gene Ontology annotations
Aspect: biological process
Evidence codes: ISS sequence or structural similarity

Genes annotated directly (1):
- plekha7a (pleckstrin homology domain containing A7a): involved in, ISS

GO term: zonula adherens maintenance
Maintaining the zonula adherens junction, the cell-cell adherens junction formed near the apex of epithelial cells.
Identifier: GO:0045218
Parent terms: is a adherens junction maintenance
